# RIC1

Organism: Homo sapiens
Source: miEAA, miRTarBase mature

microRNAs (2):
hsa-miR-16-5p hsa-miR-103a-3p
